Organism: Homo sapiens
Source: Enrichr library Rummagene kinases
Set type: gene sets mined from supplementary tables of open-access papers
Resource: https://rummagene.com/

Genes (42):
- METTL27 (methyltransferase like 27)
- HLA-DRB5 (major histocompatibility complex, class II, DR beta 5)
- PRPH2 (peripherin 2)
- LY75 (lymphocyte antigen 75)
- BIN1 (bridging integrator 1)
- GTSF1 (gametocyte specific factor 1)
- TMEM45A (transmembrane protein 45A)
- LDHC (lactate dehydrogenase C)
- GBP2 (guanylate binding protein 2)
- GBP3 (guanylate binding protein 3)
- GSTT1 (glutathione S-transferase theta 1)
- GPX7 (glutathione peroxidase 7)
- MICA (MHC class I polypeptide-related sequence A)
- DEUP1 (deuterosome assembly protein 1)
- DNAJC15 (DnaJ heat shock protein family (Hsp40) member C15)
- CFAP95 (cilia and flagella associated protein 95)
- GBP1 (guanylate binding protein 1)
- RPS23 (ribosomal protein S23)
- VWDE (von Willebrand factor D and EGF domains)
- HLA-DQB2 (major histocompatibility complex, class II, DQ beta 2)
- XRRA1 (X-ray radiation resistance associated 1)
- CCDC32 (coiled-coil domain containing 32)
- RRP7A (ribosomal RNA processing 7 homolog A)
- HLA-DRB4 (major histocompatibility complex, class II, DR beta 4)
- GSTT2 (glutathione S-transferase theta 2 (gene/pseudogene))
- THNSL2 (threonine synthase like 2)
- FAM228A (family with sequence similarity 228 member A)
- HLA-DRB3 (major histocompatibility complex, class II, DR beta 3)
- SNX19 (sorting nexin 19)
- NQO2 (N-ribosyldihydronicotinamide:quinone dehydrogenase 2)
- LY75-CD302 (LY75-CD302 readthrough)
- PON1 (paraoxonase 1)
- PCDHB13 (protocadherin beta 13)
- RRP7BP (ribosomal RNA processing 7 homolog B, pseudogene)
- MICB (MHC class I polypeptide-related sequence B)
- HLA-DRB1 (major histocompatibility complex, class II, DR beta 1)
- ATP2C2 (ATPase secretory pathway Ca2+ transporting 2)
- AGA (aspartylglucosaminidase)
- GSTT2B (glutathione S-transferase theta 2B)
- HLA-DQB1 (major histocompatibility complex, class II, DQ beta 1)
- PCDHB8 (protocadherin beta 8)
- GSTM3 (glutathione S-transferase mu 3)

Set: PMC4222689-pgen.1004735.s015.xlsx-CIT Cis mQTL eQTL-mRNA-Transcript GeneAssignment CIT
Study: PMC4222689
